Transferrin endocytosis and recycling
Homo sapiens, Harmonizome dataset Reactome Pathways 2014

Link: http://www.reactome.org/PathwayBrowser/#/R-HSA-917977
Set type: pathway

Genes (29):
- ATP6AP1 (ATPase H+ transporting accessory protein 1)
- ATP6V0A1 (ATPase H+ transporting V0 subunit a1)
- ATP6V0A2 (ATPase H+ transporting V0 subunit a2)
- ATP6V0A4 (ATPase H+ transporting V0 subunit a4)
- ATP6V0B (ATPase H+ transporting V0 subunit b)
- ATP6V0C (ATPase H+ transporting V0 subunit c)
- ATP6V0D1 (ATPase H+ transporting V0 subunit d1)
- ATP6V0D2 (ATPase H+ transporting V0 subunit d2)
- ATP6V0E1 (ATPase H+ transporting V0 subunit e1)
- ATP6V0E2 (ATPase H+ transporting V0 subunit e2)
- ATP6V1A (ATPase H+ transporting V1 subunit A)
- ATP6V1B1 (ATPase H+ transporting V1 subunit B1)
- ATP6V1B2 (ATPase H+ transporting V1 subunit B2)
- ATP6V1C1 (ATPase H+ transporting V1 subunit C1)
- ATP6V1C2 (ATPase H+ transporting V1 subunit C2)
- ATP6V1D (ATPase H+ transporting V1 subunit D)
- ATP6V1E1 (ATPase H+ transporting V1 subunit E1)
- ATP6V1E2 (ATPase H+ transporting V1 subunit E2)
- ATP6V1F (ATPase H+ transporting V1 subunit F)
- ATP6V1G1 (ATPase H+ transporting V1 subunit G1)
- ATP6V1G2 (ATPase H+ transporting V1 subunit G2)
- ATP6V1G3 (ATPase H+ transporting V1 subunit G3)
- ATP6V1H (ATPase H+ transporting V1 subunit H)
- MCOLN1 (mucolipin TRP cation channel 1)
- STEAP2 (STEAP2 metalloreductase)
- STEAP3 (STEAP3 metalloreductase)
- TCIRG1 (T cell immune regulator 1, ATPase H+ transporting V0 subunit a3)
- TF (transferrin)
- TFRC (transferrin receptor)
